Organism: Mus musculus
Source: miEAA, miRWalk GO mature

microRNAs (8):
mmu-miR-136-5p mmu-miR-19b-3p mmu-miR-297a-5p mmu-miR-340-5p mmu-miR-34b-5p mmu-miR-362-5p mmu-miR-541-5p mmu-miR-7b-5p

microRNA set: GO0010738 regulation of protein kinase a signaling cascade
